EIF4H (Homo sapiens): relations recorded in curated interaction databases

EIF4H interacts with AHSA1 (BioGRID) [PMID 22863883]; ATF1 (BioGRID) [PMID 26344197]; ATP1B1 (BioGRID) [PMID 26344197]; AURKA (BioGRID) [PMID 32989298]; BAG1 (BioGRID) [PMID 34428256]; BAP1 (BioGRID) [PMID 35446349]; BICD2 (BioGRID) [PMID 28718761]; BMI1 (IntAct/BioGRID) [PMID 34316702]; BRD4 (BioGRID) [PMID 32416067]; BTF3 (BioGRID) [PMID 33644029, 35271311]; C11orf68 (IntAct/BioGRID/HPRD) [PMID 16189514, 25416956, 31515488, 32296183]; CASP7 (BioGRID) [PMID 22863883]; CDH1 (BioGRID) [PMID 25468996]; CFTR (IntAct) [PMID 36012204]; CUL7 (BioGRID) [PMID 24711643]; DDIT4L (IntAct/BioGRID) [PMID 32296183]; DGKQ (BioGRID) [PMID 22939629]; DISC1 (IntAct) [PMID 29961565]; DLG3 (IntAct/BioGRID) [PMID 32296183]; DNAJA3 (BioGRID) [PMID 33957083]; DNAJB11 (BioGRID) [PMID 33957083]; DNAJB4 (BioGRID) [PMID 33957083]; ECPAS (BioGRID) [PMID 26344197]; EEF2 (BioGRID) [PMID 22863883]; EIF1B (IntAct) [PMID 17353931].
EIF4H interacts with EIF3A (BioGRID) [PMID 22939629]; EIF4A1 (IntAct/BioGRID) [PMID 19203580, 22939629]; EIF4E (BioGRID) [PMID 22939629]; EIF4G2 (BioGRID) [PMID 22939629]; EIF5 (BioGRID) [PMID 22863883]; EWSR1 (BioGRID) [PMID 24999758, 26344197]; FAM98B (BioGRID) [PMID 26344197]; FBXO17 (IntAct/BioGRID) [PMID 32296183]; FHIP2A (IntAct) [PMID 34882091]; FN1 (IntAct/BioGRID) [PMID 19738201]; FOXO1 (BioGRID) [PMID 36964488]; FUS (BioGRID) [PMID 26344197]; G3BP1 (BioGRID) [PMID 26777405]; G6PD (BioGRID) [PMID 22863883]; GART (BioGRID) [PMID 26344197]; GDI2 (BioGRID) [PMID 35271311]; GINS2 (BioGRID) [PMID 22863883]; GLA (BioGRID) [PMID 22863883]; GNAS (BioGRID) [PMID 26344197]; GSK3A (BioGRID) [PMID 36779422]; GSK3B (BioGRID) [PMID 36779422]; H2BC10 (IntAct/BioGRID) [PMID 25281560]; H2BC4 (IntAct/BioGRID) [PMID 25281560]; H2BC6 (IntAct/BioGRID) [PMID 25281560]; H2BC7 (IntAct/BioGRID) [PMID 25281560].
EIF4H interacts with H2BC8 (IntAct/BioGRID) [PMID 25281560]; HNRNPA0 (BioGRID) [PMID 22939629]; HNRNPDL (BioGRID) [PMID 22939629]; HNRNPH1 (BioGRID) [PMID 26760575]; HNRNPL (BioGRID) [PMID 26344197]; HSPA1A (BioGRID) [PMID 32687490]; HSPA1B (BioGRID) [PMID 32687490]; HSPA7 (BioGRID) [PMID 32687490]; IKBKE (IntAct) [PMID 17353931]; IRF2BP2 (BioGRID) [PMID 26344197]; KDM3A (BioGRID) [PMID 26344197]; KGD4 (BioGRID) [PMID 26344197]; LCMT1 (BioGRID) [PMID 35831314]; LDHB (BioGRID) [PMID 26344197]; LIN54 (IntAct) [PMID 17531812]; LIX1L (BioGRID) [PMID 26344197]; LNX1 (IntAct/BioGRID) [PMID 25416956, 31515488]; MAP2K2 (IntAct/BioGRID) [PMID 32707033]; MAPRE1 (BioGRID) [PMID 34079125]; MAPT (IntAct) [PMID 35063084]; MAT2B (BioGRID) [PMID 22863883]; MAX (BIND) [PMID 12808131]; MCC (IntAct) [PMID 17353931]; MESD (BioGRID) [PMID 26344197]; MOV10 (BioGRID) [PMID 22658674].
EIF4H interacts with MRPL44 (BioGRID) [PMID 22939629]; MRPL58 (BioGRID) [PMID 22939629]; MRPL9 (BioGRID) [PMID 22939629]; MYC (BIND/BioGRID) [PMID 12808131, 29467282]; NAA40 (BioGRID) [PMID 33916271]; NDRG1 (BioGRID) [PMID 22863883]; NTRK1 (BioGRID) [PMID 25921289]; NUDT21 (BioGRID) [PMID 22939629]; OTUB1 (IntAct) [PMID 26752685]; PAFAH1B2 (BioGRID) [PMID 26344197]; PCNA (IntAct) [PMID 26030842]; PFAS (BioGRID) [PMID 26344197]; PGD (BioGRID) [PMID 22863883]; PICK1 (IntAct/BioGRID) [PMID 32296183]; PKMYT1 (BioGRID) [PMID 35271311]; PRNP (IntAct/BioGRID) [PMID 29791485]; PRPH (BioGRID) [PMID 34079125]; PSPC1 (BioGRID) [PMID 26344197]; PTBP1 (BioGRID) [PMID 35831314]; PUF60 (BioGRID) [PMID 22939629]; RAVER1 (BioGRID) [PMID 26344197]; RBMS2 (BioGRID) [PMID 22939629]; RIN3 (IntAct/BioGRID) [PMID 32552912]; RPS20 (BioGRID) [PMID 34079125]; RPS6KA1 (BioGRID) [PMID 22863883].
EIF4H interacts with SAR1B (BioGRID) [PMID 35271311]; SEC63 (BioGRID) [PMID 33957083]; SERPINB1 (BioGRID) [PMID 35831314]; SNCA (BioGRID) [PMID 36634849]; SPG21 (IntAct/BioGRID) [PMID 32296183]; SRSF3 (BioGRID) [PMID 22939629]; STAU1 (BioGRID) [PMID 36232890]; SYNCRIP (BioGRID) [PMID 22939629]; TERF2IP (BioGRID) [PMID 34079125]; TGFB1 (BioGRID) [PMID 27684187]; TIPARP (BioGRID) [PMID 35439318]; TNIP2 (BioGRID) [PMID 27609421]; TRA2B (BioGRID) [PMID 22939629]; TRIM26 (BioGRID) [PMID 33869196]; TRIM67 (BioGRID) [PMID 36215168]; U2AF2 (BioGRID) [PMID 26641092]; UNK (BioGRID) [PMID 25737280]; VCAM1 (IntAct) [PMID 22623428]; VIM (BioGRID) [PMID 34079125]; ZRANB1 (BioGRID) [PMID 35944360].